lymphatic system
Mus musculus, Alliance of Genome Resources curated wild-type expression

Identifier: EMAPA:18248
Parent terms: part of cardiovascular system; part of hemolymphoid system
Child terms with annotated genes: Peyer's patch (272); thoracic duct (1); lymphatic vessel (30); lymph sac (17)
Aspect: anatomical structure

Genes expressed here (32):
- Ppp1r13b (protein phosphatase 1, regulatory subunit 13B): (TS22, knock-in reporter) PMID:18304521
- Prox1 (prospero homeobox 1): (TS23, immunohistochemistry) PMID:19938109; (TS23, immunohistochemistry) PMID:24764452; 39 more
- Vegfa (vascular endothelial growth factor A): (TS23, RNA in situ) PMID:7647376; (TS22, RNA in situ) PMID:7647376
- Tie1 (tyrosine kinase with immunoglobulin-like and EGF-like domains 1): (TS28, immunohistochemistry) PMID:24764452; (TS26, immunohistochemistry) PMID:24764452
- Vcam1 (vascular cell adhesion molecule 1): (TS21, immunohistochemistry) PMID:22354913
- Ephb4 (Eph receptor B4): (TS21, knock-in reporter) PMID:23649798
- Tnfrsf11a (tumor necrosis factor receptor superfamily, member 11a, NFKB activator): (TS23, immunohistochemistry) PMID:22354913; (TS21, immunohistochemistry) PMID:22354913
- Fgfr3 (fibroblast growth factor receptor 3): (TS19, immunohistochemistry) PMID:16291864
- Lyve1 (lymphatic vessel endothelial hyaluronan receptor 1): (TS19, immunohistochemistry) PMID:16502417; (TS19, immunohistochemistry) PMID:16291864; 27 more
- Cyp26b1 (cytochrome P450, family 26, subfamily b, polypeptide 1): (TS19, RNA in situ) PMID:24361262
- Flt4 (FMS-like tyrosine kinase 4): (TS26, immunohistochemistry) PMID:17576138; (TS26, immunohistochemistry) PMID:28179432; 17 more
- Sod1 (superoxide dismutase 1, soluble): (TS24, immunohistochemistry) PMID:18716442; (TS25, immunohistochemistry) PMID:18716442; 3 more
- Svep1 (sushi, von Willebrand factor type A, EGF and pentraxin domain containing 1): (TS26, immunohistochemistry) PMID:28179432; (TS20, knock-in reporter) PMID:28179432
- Pecam1 (platelet/endothelial cell adhesion molecule 1): (TS20, immunohistochemistry) PMID:16502417; (TS19, immunohistochemistry) PMID:18304521; 4 more
- Adam8 (a disintegrin and metallopeptidase domain 8): (TS22, RNA in situ) PMID:15580619
- Itga9 (integrin alpha 9): (TS26, immunohistochemistry) PMID:28179432
- Adm (adrenomedullin): (TS24, knock-in reporter) PMID:11149956
- Nfatc1 (nuclear factor of activated T cells, cytoplasmic, calcineurin dependent 1): (TS22, immunohistochemistry) PMID:19233265; (TS20, immunohistochemistry) PMID:19233265; 1 more
- Nrp2 (neuropilin 2): (TS17, immunohistochemistry) PMID:22230615
- Brd2 (bromodomain containing 2): (TS24, RNA in situ) PMID:15226823
- Vegfc (vascular endothelial growth factor C): (TS19, RNA in situ) PMID:16678147
- Crip2 (cysteine rich protein 2): (TS19, immunohistochemistry) PMID:21601656
- Gata2 (GATA binding protein 2): (TS19, knock-in reporter) PMID:17395646
- Gja1 (gap junction protein, alpha 1): (TS26, immunohistochemistry) PMID:12435353
- Tnfsf11 (tumor necrosis factor (ligand) superfamily, member 11): (TS21, immunohistochemistry) PMID:22354913; (TS26, immunohistochemistry) PMID:22354913; 1 more
- Il18 (interleukin 18): (TS28, immunohistochemistry) PMID:12646495
- Acta2 (actin alpha 2, smooth muscle, aorta): (TS25, immunohistochemistry) PMID:18816838
- Pdpn (podoplanin): (TS20, immunohistochemistry) PMID:19233265; (TS19, immunohistochemistry) PMID:19233265; 4 more
- Angpt2 (angiopoietin 2): (TS22, immunohistochemistry) PMID:18836739; (TS28, immunohistochemistry) PMID:18836739; 1 more
- Il7r (interleukin 7 receptor): (TS21, immunohistochemistry) PMID:22354913
- Cdh5 (cadherin 5): (TS22, immunohistochemistry) PMID:18304521
- Ptprc (protein tyrosine phosphatase receptor type C): (TS21, immunohistochemistry) PMID:16502417

Further genes annotated to more specific terms (290):
Abca3, Abcf1, Abcg8, Acap1, Adar, Adck2, Adgre1, Adgrf5, Adipor2, Agpat1, AI837181, Aldoa, Alg2, Ankib1, Ap1ar, Ap4e1, Aph1a, Apob, Aqp1, Arf1, Asap1, Atg3, Atn1, Atp2a2, Atp5mk,
Atp5po, Axin2, Bach1, Bag3, Bcl3, Bex6, Bhlhe40, Bmp4, Borcs6, Btbd1, Calcrl, Ccl19, Ccl21a, Ccnb1, Ccnt2, Cct4, Cd4, Cdc14a, Cdc34, Cdc42, Cdca5, Chd4, Chmp4c, Cib1, Cited4,
Cldn12, Clic5, Clpx, Cmtr2, Cnbp, Cnppd1, Col18a1, Comt, Coq2, Cript, Csf1r, Csk, Cttn, Cul4a, Cxcl13, Cyp4f16, Cyp7b1, D1Pas1, Dbr1, Dctn2, Ddx39a, Dennd2d, Dmap1, Dnaja1, Dnajb12,
Dnajc14, Dnajc16, Dnase1l2, Dtx3l, Edn2, Eef1akmt2, Egln3, Ehd2, Eif4h, Elof1, Emc8, Emg1, Epas1, Eps8l2, Erg, Esrra, Fam13b, Fastkd5, Fbxo11, Fbxo30, Fdxacb1, Foxc2, Foxo1, Foxo3, Foxp1,
Fscn1, Furin, Gabarapl2, Gfpt1, Gimap6, Gimap8, Golim4, Gpr137b, Gpr183, Gpr87, Gprc5b, Heg1, Hemgn, Hmga1, Hsf1, Icam1, Ifit1, Ikzf3, Il6st, Il7, Ilk, Ints12, Ipo8, Irak2, Irf8,
Isca1, Itgam, Itgax, Iws1, Junb, Jup, Kif1b, Klhdc7a, Lama5, Lgals3, Lpar1, Lpp, Lrrk1, Lypla1, Macir, Mars2, Marveld2, Mast3, Mdp1, Med11, Mef2b, Mettl16, Mki67, Mob2, Mpzl2,
Mrc1, Mrm3, Mrpl51, Mrps18c, Ms4a3, Mtmr3, Myh11, Napsa, Nbr1, Ncbp3, Ndufv1, Nek2, Nisch, Nop10, Nr1d1, Nsd3, Ntaq1, Nup37, Nup62, Nxn, Odc1, Otud4, Pank3, Parp1, Parp14,
Parp16, Parp8, Parp9, Parpbp, Pawr, Pcnx3, Pdzd8, Pes1, Pfdn6, Phkg2, Pibf1, Pigq, Pip5k1c, Plxna1, Pola2, Pold2, Pom121, Pon2, Ppm1a, Ppp1r35, Ppp1r9b, Pptc7, Prkab1, Prpf6, Psen1,
Ptcd3, Ptms, Rab11fip5, Rap2b, Rapgef1, Rasa3, Rbl2, Rbm34, Rbm4b, Rbms1, Rcc2, Rdx, Rer1, Rgp1, Rgs13, Ric8a, Rimoc1, Rin3, Rnaset2b, Rnf25, Ror2, Rrm1, Rrp8, Rtn4ip1, Rufy3,
Sart1, Scamp5, Sdc4, Sdha, Septin5, Sesn1, Shmt1, Sipa1l1, Slc10a2, Slc15a3, Smurf1, Snapin, Snx18, Snx3, Sorl1, Sort1, Spi1, Srsf11, Stard10, Stk38, Strn3, Strn4, Tada1, Tatdn2, Tek,
Tex2, Tfeb, Tgfbrap1, Thra, Timp3, Tmco6, Tmem161b, Tmem222, Tmem51, Tmod2, Tmx2, Tnfrsf1a, Tnip1, Toe1, Tor1aip1, Tpcn1, Trim31, Trim59, Trp53, Trpc6, Tspan18, Ubc, Ube2b, Ube2j1, Usp3,
Usp38, Vamp8, Vps39, Wbp1l, Wdr12, Wnt5a, Xpnpep3, Zbtb4, Zbtb43, Zbtb5, Zfp148, Zfp346, Zfp871, Zfyve21, Zwilch
